MP_ABNORMAL_PROSTATE_GLAND_DORSOLATERAL_LOBE_MORPHOLOGY
Mus musculus, MSigDB 2026.2.Mm, Mammalian Phenotype Ontology

any structural anomaly of the rodent prostate lobe that lies in the triangular area between urethra and seminal vesicle

Exact source: MP:0009381

Members (11):
- Acp3 (acid phosphatase 3)
- Ahr (aryl-hydrocarbon receptor)
- Cdkn1a (cyclin dependent kinase inhibitor 1A)
- Cdkn1b (cyclin dependent kinase inhibitor 1B)
- Cyp19a1 (cytochrome P450, family 19, subfamily a, polypeptide 1)
- Elac2 (elaC ribonuclease Z 2)
- Hoxa13 (homeobox A13)
- Msmb (beta-microseminoprotein)
- Nkx3-1 (NK3 homeobox 1)
- Pip (prolactin induced protein)
- Pten (phosphatase and tensin homolog)
